Organism: Sus scrofa
Source: Gene Ontology annotations
Aspect: biological process
Evidence codes: IEA electronic annotation

Genes annotated directly: involved in, IEA (9):
- ACRBP (acrosin binding protein)
- ATM (ATM serine/threonine kinase)
- ATR (ATR serine/threonine kinase)
- EEF1E1 (eukaryotic translation elongation factor 1 epsilon 1)
- PLA2R1 (phospholipase A2 receptor 1)
- RPL26 (ribosomal protein L26)
- SPRED1 (sprouty related EVH1 domain containing 1)
- SPRED2 (sprouty related EVH1 domain containing 2)
- ZNHIT1 (zinc finger HIT-type containing 1)

GO term: positive regulation of DNA damage response, signal transduction by p53 class mediator
Any process that activates, maintains or increases the rate of the cascade of processes induced by the cell cycle regulator phosphoprotein p53, or an equivalent protein, in response to the detection of DNA damage.
Identifier: GO:0043517
Synonyms: positive regulation of p53 induced by DNA damage response; up regulation of DNA damage response, signal transduction by p53 class mediator; up-regulation of DNA damage response, signal transduction by p53 class mediator; upregulation of DNA damage response, signal transduction by p53 class mediator
Parent terms: is a regulation of DNA damage response, signal transduction by p53 class mediator; is a positive regulation of signal transduction by p53 class mediator
Regulates: positively regulates DNA damage response, signal transduction by p53 class mediator
